Curated Gene Ontology annotations of one organism
Evidence codes: ISS sequence or structural similarity

mitochondrial inner membrane (cellular component, GO:0005743)
- MT-CYB (Cytochrome b): located in, ISS

Organism: Akodon spegazzinii
